# hsa-miR-92b-5p

Organism: Homo sapiens
Source: DIANA-TarBase v9

Targets supported by CLASH (4):
ACOX1 CACNG8 NDE1 USP6NL

Targets supported by HITS-CLIP (341):
MAP7, FOXJ2, MTCH2, MBTD1, MIER3, DTL, VAPA, DCC, ARL8B, TOP3A, EPRS1, LARGE1, SH3KBP1, G3BP2, SLC30A1, NOC3L, FASN, HSPA14, SIAH2, GRIA2, AKT2, IRF2BPL, NUP160, ARHGEF12, LAMTOR1,
C5orf22, BMP2K, SEPTIN3, NSD1, FLNA, GPR68, HAPSTR1, CLTB, DGKD, RASSF8, WAC, NUP214, GRIN2A, ADD1, TTC39B, TRAF3, ANO10, E2F8, NDUFA9, B3GAT2, HNRNPUL1, WDR47, HECTD4, KCNIP4, SMG1,
SACS, DBT, SLC4A10, MAP3K20, EXOSC10, CCNT1, TCEAL7, UBE4B, CLPTM1, ENSG00000289517, ITGA7, FXYD7, PRR11, DDR1, ARMH3, ETV5, DGKB, DR1, RPRD1A, CAMSAP2, STK35, PRKDC, ATRN, MYEF2, MAGEE1,
LRRC41, ACTG1, KIF20A, RCC1L, FOSL2, ABCC4, SAMD4A, CUL4B, SUGP1, ENSG00000290315, SUGT1, CALD1, PHACTR4, TMEM131, VCAN, RAB3GAP2, ARID5B, AP2A1, BSN, AP3D1, SCYL2, PPP2R1B, TFDP1, TLR7, SNRNP200,
CARMIL3, DCLK1, GOLGB1, RIMS2, UVSSA, MIDEAS, PRDM2, CAND1, HIVEP2, ZDHHC12, AKT1S1, PDXK, ATL2, TTC17, PUS7, MBD6, CLTC, LRRC59, MAGED1, HTT, FDFT1, LCORL, RBM33, CRIM1, CPD,
GAPVD1, NOP9, HNRNPAB, ATP2A2, PPP2R5E, LSM11, HIC2, TBL1XR1, S1PR2, SIK1, CNR1, H3C2, EIF3J, CHRNB2, CCDC6, ABLIM2, APBA2, LRRTM4, ZDHHC9, NCOA6, TFRC, MYCBP2, C2CD2L, RABL6, WDR11,
MTOR, LATS1, FOCAD, TMX2-CTNND1, EP300, RBM5, PRRC2C, CBLL1, DCAF12L2, ZCCHC14, HERC1, TUBG2, NNAT, ANKRD36C, SH3D19, THBS1, BIN1, ENC1, REPS2, MACIR, LRIG1, NTNG1, ENSG00000254673, ARPC1A, ZCCHC24,
LAPTM4A, RALGAPB, TCEAL8, PREPL, BCAR3, ENSG00000272921, USE1, PDE7A, ATXN1, GRINA, DNM3, ZFHX3, GPR137B, CPSF7, PDE1A, MTMR4, NLN, QRICH1, GNB1, ST3GAL5, TLCD4-RWDD3, AFF4, PPAT, PRKACA, WDR27,
STK40, AMPD2, CHSY3, PDCD10, ARPP19, UBE2D3, DICER1, BBX, LRPPRC, EFNB2, RPL6, ZNF142, CDK14, CUL3, GNS, LRRC8B, EEIG1, UBR4, PLEC, MAP1B, TULP4, MTO1, L3MBTL2, VAMP2, F8,
SLITRK5, SAP130, LTA4H, GALNT3, CAT, CABP1, SLC7A6, ATF4, SLC39A9, TLCD4, TGS1, HIPK3, FKBP1A, TMED8, DDX42, YWHAH, MGLL, RNF181, CHD7, CTNND2, PECAM1, CCDC142, CLPTM1L, YIPF5, BAZ2A,
TGFB2, ZMYM4, PCLO, PITPNA, MAP7D1, KIF1A, LCOR, ASXL1, PIK3CA, GRN, ANKH, C6orf62, FBXO42, GAB2, TET3, KCNA4, CLINT1, TCF7L2, DIDO1, ZRANB1, GARS1, EVI5L, PI4KA, ATRNL1, FUCA1,
TALDO1, PRKCB, MRPL53, H3C3, CBL, EDNRB, PHTF2, RAB1A, TANC2, TOGARAM1, TRRAP, SRPK1, GOLGA7, USP32, PLEKHM2, USP4, ENSG00000255639, FAM120A, PTGR3, TRIM33, ATAD1, GET1, FRY, MT-ND4, FUBP1,
ZC3HAV1L, PELI1, ANKRD17, ERC1, SEC24C, OSBPL8, RNF146, COG1, AMOTL2, IPPK, ELP3, PDZD8, FMNL2, NCLN, SUN2, PLXND1, RBBP6, ZFR, ENSG00000284946, RUSC1, GCN1, ENSG00000284292, ZBTB7A, ITIH5, LDAF1,
PIGX, CTNND1, CCT8, ANKRD10, NPC1, C2CD2, JAK2, BCR, DAG1, POU2F1, POLDIP3, STT3B, PRPF8, LSM14B, IPO5, ARID1A

Targets supported by HITS-CLIP, PAR-CLIP (6):
ACTN4, RAB5B, AGPAT5, BRINP1, HSP90AB1, EIF3A

Targets supported by PAR-CLIP (49):
AGO1, AKAP10, ANKRD11, B3GNT7, BID, BRD1, BTF3L4, CCDC117, CDC42SE2, CDKN1A, CFLAR, COQ8A, CREBRF, DCAF8, DDX47, DLG5, DUSP7, EPHA5, FOXM1, FOXP1, HELLS, KDM5B, MCL1, NPM1, NRP1,
PLPP3, PRKAR1A, PSMC1, PSMD14, RAB12, RNF111, ROBO1, SLC49A3, SMG6, SRRM2, SSRP1, STMN1, TADA2B, TENT5C, TOM1L2, TXN, UBC, UPK3B, USP9X, VAMP3, WDR43, XPO7, YIF1B, ZMIZ1

Targets supported by qCLASH (12):
DCAF15, CORO1B, NFIX, WDR6, CCNF, PHF8, SUPT16H, MRPL34, CHERP, ZFP36L1, USP24, MT-CO2
